GO0015672 monovalent inorganic cation transport
Mus musculus, miEAA, miRWalk GO mature

microRNAs (9):
mmu-miR-26a-5p mmu-miR-181a-5p mmu-miR-362-5p mmu-miR-7b-5p mmu-miR-541-5p mmu-miR-205-5p mmu-miR-24-3p mmu-miR-9-5p mmu-miR-425-5p
